Organism: Saccharomyces cerevisiae S288C
Source: Alliance of Genome Resources disease annotations
Evidence codes: IEA electronic annotation

Associated genes (1):
- STE4 (G protein subunit beta): implicated via orthology, IEA based on GNB1 (Hsa)

Disease: autosomal dominant intellectual developmental disorder 42
An autosomal dominant intellectual developmental disorder that has material basis in an autosomal dominant mutation of the GNB1 gene on chromosome 1p36.33.
Identifier: DOID:0070072
Synonyms: autosomal dominant mental retardation 42; autosomal dominant non-syndromic intellectual disability 42; GLOBAL DEVELOPMENTAL DELAY-NEURO-OPHTHALMOLOGICAL ABNORMALITIES-SEIZURES-INTELLECTUAL DISABILITY SYNDROME; INTELLECTUAL DISABILITY, AUTOSOMAL DOMINANT 42; MRD42
Parent terms: is a autosomal dominant intellectual developmental disorder
